TCF12 (Homo sapiens): relations recorded in curated interaction databases

TCF12 interacts with AIRIM (IntAct/BioGRID) [PMID 25416956]; ARL16 (IntAct/BioGRID) [PMID 32296183]; ARL4D (BioGRID) [PMID 35844135]; ARMC8 (IntAct/BioGRID) [PMID 25416956]; ASCL1 (BioGRID) [PMID 33961781]; ASCL3 (IntAct/BioGRID) [PMID 32296183, 33961781]; ASCL4 (IntAct/BioGRID/HPRD) [PMID 14516699, 25416956, 32296183, 33961781]; ATF2 (BIND) [PMID 15546613]; ATOH1 (BioGRID) [PMID 27542412]; B2M (IntAct) [PMID 20064372]; BCL11B (DIP) [PMID 19497860]; BMERB1 (IntAct/BioGRID) [PMID 25416956]; BMF (IntAct/BioGRID) [PMID 21988832]; BRD1 (BioGRID) [PMID 31753913]; CBFA2T3 (DIP/BioGRID) [PMID 19497860, 26593974, 33961781]; CBFB (BioGRID) [PMID 31253590]; CCNH (IntAct) [PMID 32296183]; CDC20B (IntAct) [PMID 32296183]; CDKN2C (IntAct/BioGRID) [PMID 25416956, 25910212, 31515488]; CFAP206 (IntAct/BioGRID) [PMID 25416956]; CHD3 (DIP) [PMID 19497860]; CHD4 (DIP) [PMID 19497860]; CKS1B (IntAct/BioGRID) [PMID 32296183]; CLCNKA (IntAct/BioGRID) [PMID 32296183]; COP1 (BioGRID) [PMID 37689310].
TCF12 interacts with CRCP (IntAct/BioGRID) [PMID 25416956]; CREB1 (BIND) [PMID 15688015]; CREBBP (BIND/BioGRID) [PMID 15333839]; DDX6 (IntAct/BioGRID) [PMID 32296183]; DGCR6 (BioGRID) [PMID 24722188]; E2F1 (BIND) [PMID 11799066, 11799067]; E2F4 (BIND) [PMID 11799066, 11799067, 15525513, 15782160]; EDRF1 (IntAct/BioGRID) [PMID 25416956]; EGLN3 (BioGRID) [PMID 26972000]; ELAVL1 (BioGRID) [PMID 19322201]; EP300 (BIND/BioGRID/HPRD) [PMID 11755530, 15333839, 30110629]; EPHB6 (IntAct) [PMID 32296183]; EXOC8 (IntAct/BioGRID) [PMID 32296183]; FAM50B (IntAct) [PMID 32296183]; FERD3L (IntAct/BioGRID) [PMID 28514442, 32296183, 33961781]; FIGLA (IntAct/BioGRID) [PMID 32296183, 33961781]; FOXH1 (IntAct/BioGRID) [PMID 21828274]; FRMD6 (BioGRID) [PMID 21516116]; GATA4 (BioGRID) [PMID 35182466]; GRB7 (IntAct/BioGRID) [PMID 32296183]; GTPBP3 (IntAct) [PMID 32296183]; HAND1 (IntAct/BioGRID/HPRD) [PMID 11802795, 32296183]; HAND2 (IntAct/BioGRID) [PMID 32296183, 33961781]; HDAC1 (DIP) [PMID 19497860]; HDAC2 (DIP) [PMID 19497860].
TCF12 interacts with HEXIM2 (IntAct/BioGRID) [PMID 21516116, 25416956, 28514442, 32296183, 33961781]; HIF1AN (IntAct/BioGRID) [PMID 26972000]; HNF4A (BIND) [PMID 14988562]; HOPX (IntAct/BioGRID) [PMID 25416956]; ID1 (IntAct/BioGRID/HPRD) [PMID 9242638, 20211142, 26496610, 32296183, 35440621]; ID2 (IntAct/DIP/BioGRID/HPRD) [PMID 9242638, 16549780, 19321746, 26735018, 28514442, 33961781 and 1 more]; ID3 (IntAct/BioGRID/HPRD) [PMID 9242638, 20211142, 25416956, 31515488, 32296183, 35440621]; ID4 (BioGRID) [PMID 35440621]; IL3 (IntAct) [PMID 33179750]; IL31 (IntAct) [PMID 33179750]; IRF2BP2 (BioGRID) [PMID 26593974]; JUN (BIND) [PMID 15546613, 15688015]; JUND (BIND) [PMID 15688015]; KDM1A (DIP) [PMID 19497860]; LAMTOR5 (IntAct/BioGRID) [PMID 23414517]; LDB1 (DIP) [PMID 19497860]; LNX1 (IntAct/BioGRID) [PMID 32296183]; LYL1 (DIP) [PMID 19497860]; LYSMD1 (IntAct/BioGRID) [PMID 25416956]; MAPKBP1 (IntAct/BioGRID) [PMID 25416956]; MAX (BIND) [PMID 12808131]; MESP2 (IntAct/BioGRID) [PMID 26186194, 28514442, 33961781]; MLLT6 (IntAct/BioGRID) [PMID 25416956]; MORN4 (IntAct/BioGRID) [PMID 25416956, 32296183]; MOV10 (BioGRID) [PMID 22658674].
TCF12 interacts with MSC (IntAct/BioGRID/HPRD) [PMID 9584154, 32296183, 33961781]; MSGN1 (IntAct/BioGRID) [PMID 32296183, 33961781]; MYC (BIND/IntAct/BioGRID) [PMID 12808131, 21150319, 35013218]; MYCN (BioGRID) [PMID 35013218]; MYF6 (IntAct/BioGRID) [PMID 21516116, 28514442, 33961781]; MYO15B (BioGRID) [PMID 32296183]; MYOD1 (IntAct/BioGRID) [PMID 35140242]; MYOG (IntAct/BioGRID) [PMID 26186194, 28514442, 33961781]; NAGK (IntAct/BioGRID) [PMID 25416956]; NCOR1 (IntAct/DIP) [PMID 17572682]; NEK6 (IntAct/BioGRID) [PMID 32296183]; NEUROD1 (IntAct/BioGRID) [PMID 26186194, 28514442, 32296183, 33961781]; NEUROD4 (BioGRID) [PMID 33961781]; NEUROG1 (IntAct/BioGRID) [PMID 32296183, 33961781]; NEUROG3 (IntAct/BioGRID) [PMID 25416956, 25910212, 28514442, 31515488, 32296183, 33961781]; NFATC2 (BioGRID) [PMID 27637333]; NGLY1 (IntAct/BioGRID) [PMID 32296183]; NHLH1 (IntAct/BioGRID) [PMID 35140242]; NHLH2 (IntAct/BioGRID) [PMID 32296183, 33961781]; NOTCH1 (IntAct/BioGRID) [PMID 23022380]; NTRK1 (BioGRID) [PMID 25921289]; NXF1 (BioGRID) [PMID 22658674]; OLIG3 (BioGRID/HPRD) [PMID 14516699]; OSGIN1 (IntAct/BioGRID) [PMID 25416956, 31515488]; PF4V1 (IntAct) [PMID 33179750].
TCF12 interacts with PHIP (BioGRID) [PMID 31753913]; PIN1 (IntAct/BioGRID) [PMID 32296183]; PML (BioGRID) [PMID 34795231]; POLR2A (BIND) [PMID 15899964]; PRKAB2 (IntAct/BioGRID) [PMID 32296183]; PRSS23 (IntAct/BioGRID/HPRD) [PMID 16169070]; PSMA1 (IntAct/BioGRID) [PMID 25416956, 31515488]; PTF1A (HPRD) [PMID 1720355]; QARS1 (IntAct/BioGRID) [PMID 25416956, 31515488]; RABGAP1L (BioGRID) [PMID 35320721]; RB1 (DIP) [PMID 19497860]; RBL2 (BIND) [PMID 15525513]; RBM8A (IntAct/BioGRID) [PMID 32296183]; RCOR1 (DIP) [PMID 19497860]; RNASEL (BioGRID) [PMID 25416956]; RUNX1 (DIP/BioGRID) [PMID 15333839, 19497860]; RUNX1T1 (BIND/IntAct/DIP/BioGRID) [PMID 15333839, 16803958, 31515488]; SGF29 (IntAct/BioGRID) [PMID 26186194, 28514442, 33961781]; SH2D1B (IntAct) [PMID 32296183]; SHMT2 (BioGRID) [PMID 22658674]; SMAD2 (BioGRID) [PMID 21828274]; SMAD3 (IntAct/BioGRID) [PMID 21828274]; SNRNP40 (BioGRID) [PMID 37689310]; SOX10 (HPRD) [PMID 16582099]; SOX2 (IntAct/BioGRID) [PMID 23667531].
TCF12 interacts with SOX8 (HPRD) [PMID 16582099]; SP100 (BioGRID) [PMID 31753913]; SPG21 (IntAct/BioGRID) [PMID 25416956, 31515488]; SRI (IntAct/BioGRID) [PMID 25416956]; SSBP2 (DIP) [PMID 19497860]; SSBP3 (DIP) [PMID 19497860]; STAT5A (IntAct/BioGRID) [PMID 25416956]; STK16 (IntAct/BioGRID) [PMID 25416956]; STRN3 (IntAct/BioGRID) [PMID 26496610]; TAF1 (BIND/BioGRID) [PMID 12808131, 15899964, 15988478, 31753913]; TAF4 (BioGRID) [PMID 15333839]; TAL1 (IntAct/DIP/BioGRID) [PMID 9824680, 16407974, 19497860, 21179004, 33664368, 33961781 and 1 more]; TAL2 (IntAct/BioGRID) [PMID 20211142, 33961781]; TBC1D21 (IntAct/BioGRID) [PMID 32296183]; TBP (BioGRID) [PMID 15333839]; TCF15 (BioGRID) [PMID 33961781]; TCF21 (IntAct/BioGRID) [PMID 21771727, 32296183]; TCF23 (IntAct/BioGRID) [PMID 14516699, 32296183, 33961781]; TCF3 (IntAct/DIP/BioGRID/HPRD) [PMID 1446075, 19497860, 21828274]; TCF4 (IntAct/BioGRID) [PMID 25609649, 28514442, 33961781]; TIPARP (BioGRID) [PMID 35439318]; TLE3 (BioGRID) [PMID 37689310]; TP53BP1 (IntAct/BioGRID) [PMID 29656893]; TRIM25 (BioGRID) [PMID 29117863]; TRIM33 (IntAct/BioGRID) [PMID 20603019].
TCF12 interacts with TRIM37 (BioGRID) [PMID 32908313]; TRIM72 (IntAct/BioGRID) [PMID 25416956, 32296183]; TSNAX (IntAct/BioGRID) [PMID 25416956, 32296183]; TTF2 (IntAct) [PMID 32296183]; TWIST1 (BioGRID) [PMID 33961781]; TWIST2 (IntAct/BioGRID) [PMID 21516116, 25416956, 32296183, 33961781]; UBQLN2 (BioGRID) [PMID 33277362]; USP7 (BioGRID) [PMID 33664368]; VPS28 (IntAct/BioGRID) [PMID 25416956, 26871637]; WTAP (IntAct/BioGRID) [PMID 32296183]; XPO1 (BioGRID) [PMID 26673895]; ZNF688 (BioGRID) [PMID 26871637]; ZNF785 (BioGRID) [PMID 26871637]; ZWINT (IntAct/BioGRID) [PMID 26496610].
TCF12 is in a complex with PTF1A (CORUM) [PMID 11562365].